GO term: cupric reductase (NADH) activity
Species: Bos taurus
Database: Gene Ontology annotations
Description: Catalysis of the reaction: 2 Cu2+ + NADH = 2 Cu+ + H+ + NAD+.
Identifier: GO:0008823
Parent terms: is a oxidoreductase activity, acting on metal ions, NAD or NADP as acceptor
Aspect: molecular function
Evidence codes: IBA biological aspect of ancestor; IEA electronic annotation

Genes annotated directly (2):
- STEAP3 (STEAP3 metalloreductase): enables, IBA
- STEAP4 (STEAP4 metalloreductase): enables, IBA; IEA
